EMB (Homo sapiens): relations recorded in curated interaction databases

EMB interacts with BCS1L (BioGRID) [PMID 33961781]; C1orf131 (BioGRID) [PMID 33961781]; COMMD6 (IntAct/BioGRID) [PMID 28514442, 33961781]; DHRS9 (IntAct/BioGRID) [PMID 26186194, 28514442, 33961781]; DND1 (IntAct/BioGRID) [PMID 26186194, 28514442, 33961781]; EP300 (HPRD) [PMID 15024082]; FBXO2 (BioGRID) [PMID 33961781]; FNDC11 (IntAct/BioGRID) [PMID 26186194, 28514442, 33961781]; GCAT (IntAct/BioGRID) [PMID 26186194, 28514442, 33961781]; H1-1 (BioGRID) [PMID 33961781]; HSD17B1 (BioGRID) [PMID 33961781]; IL20 (BioGRID) [PMID 33961781]; KIAA0825 (BioGRID) [PMID 33961781]; KIF20B (BioGRID) [PMID 33961781]; LGALS1 (BioGRID) [PMID 33961781]; LGALS12 (IntAct/BioGRID) [PMID 26186194, 28514442, 33961781]; LGALS3 (IntAct/BioGRID) [PMID 26186194, 28514442, 33961781]; LGALS8 (IntAct/BioGRID) [PMID 26186194, 28514442, 33961781]; LIMA1 (BioGRID) [PMID 33961781]; LPCAT2 (BioGRID) [PMID 33961781]; MAP9 (BioGRID) [PMID 33961781]; NEXN (BioGRID) [PMID 33961781]; NYX (IntAct/BioGRID) [PMID 26186194, 28514442, 33961781]; OS9 (IntAct/BioGRID) [PMID 28514442, 33961781]; PER3 (BioGRID) [PMID 33961781].
EMB interacts with PPP1R9A (BioGRID) [PMID 33961781]; RASSF2 (BioGRID) [PMID 33961781]; RCL1 (BioGRID) [PMID 33961781]; RLBP1 (BioGRID) [PMID 33961781]; SLC16A1 (BioGRID) [PMID 35271311]; SLC16A11 (IntAct/BioGRID) [PMID 28514442, 28666119, 33961781]; SRPRB (IntAct/BioGRID) [PMID 26186194, 28514442, 33961781]; STK3 (BioGRID) [PMID 33961781]; STK4 (BioGRID) [PMID 33961781]; SULT6B1 (BioGRID) [PMID 33961781]; TRIR (BioGRID) [PMID 35271311].